# protein-tyrosine sulfotransferase activity

Organism: Canis lupus familiaris
Source: Gene Ontology annotations
Aspect: molecular function
Evidence codes: IEA electronic annotation

Catalysis of the reaction: 3'-phosphoadenosine 5'-phosphosulfate + protein tyrosine = adenosine 3',5'-bisphosphate + protein tyrosine-O-sulfate.

Genes annotated directly (2):
- TPST1 (tyrosylprotein sulfotransferase 1): enables, IEA
- TPST2 (tyrosylprotein sulfotransferase 2): enables, IEA

Identifier: GO:0008476
Synonyms: protein-tyrosine sulphotransferase activity
Parent terms: is a sulfotransferase activity; is a catalytic activity, acting on a protein
